# Coxsackievirus Infections

Organism: Mus musculus
Source: Rat Genome Database disease ontology annotations
Evidence codes: IDA direct assay; IEP expression pattern; ISO sequence orthology

A heterogeneous group of infections produced by coxsackieviruses, including HERPANGINA, aseptic meningitis (MENINGITIS, ASEPTIC), a common-cold-like syndrome, a non-paralytic poliomyelitis-like syndrome, epidemic pleurodynia (PLEURODYNIA, EPIDEMIC) and a serious MYOCARDITIS.

Genes annotated directly (13):
- Cast (calpastatin): ISO from CTD PMID:34365571
- Cd1d1 (CD1d1 antigen): IEP PMID:16817758
- Cd274 (CD274 antigen): treatment, IDA PMID:30904424
- Dnm1l (dynamin 1-like): ISO from CTD PMID:34365571
- Il6 (interleukin 6): ISO from CTD PMID:25396421
- Pdcd1lg2 (programmed cell death 1 ligand 2): treatment, IDA PMID:30904424
- Siva1 (SIVA1, apoptosis-inducing factor): ISO from CTD PMID:16683188
- Slc22a3 (solute carrier family 22 (organic cation transporter), member 3): ISO from CTD PMID:21641380
- Slc22a4 (solute carrier family 22 (organic cation transporter), member 4): ISO from CTD PMID:21641380
- Slc22a5 (solute carrier family 22 (organic cation transporter), member 5): ISO from CTD PMID:21641380
- Tnf (tumor necrosis factor): ISO from CTD PMID:25396421
- Tnfsf8 (tumor necrosis factor (ligand) superfamily, member 8): ISO from CTD PMID:11745696
- Tnfsf9 (tumor necrosis factor (ligand) superfamily, member 9): ISO from CTD PMID:11745696

Further genes annotated to more specific terms (2):
Actb, Ren1

Identifier: DOID:9000220
Synonyms: Coxsackie Virus Infection; Coxsackievirus Infection; Coxsackie Virus Infections
Parent terms: is a Enterovirus Infections
Child terms with annotated genes: hand, foot and mouth disease (2)
